Gene set: Cancer Stem cell:Lung
Species: Homo sapiens
Database: Enrichr library CellMarker Augmented 2021
Set type: marker genes of a cell type
Resource: http://biocc.hrbmu.edu.cn/CellMarker/

Genes (25):
CD24 GLI1 KLF4 FLOT2 ABCG2 TP63 NANOG BMI1 ABCB1 MET THY1 NES CD44 PDPN PROM1 ALCAM CTNNB1 EPCAM POU5F1 KIT SOX2 MYC ALDH1A1 ABCG5 MSI1
